Organism: Homo sapiens
Source: GeneSigDB
Tissue: Brain
Study organism: Human
Platform: RT-PCR
Source paper: PMID 15173083, Table21

Genes (21):
- ANGPT2 (angiopoietin 2)
- CXCL8 (C-X-C motif chemokine ligand 8)
- FOS (Fos proto-oncogene, AP-1 transcription factor subunit)
- FOSB (FosB proto-oncogene, AP-1 transcription factor subunit)
- GJA1 (gap junction protein alpha 1)
- H19 (H19 imprinted maternally expressed transcript)
- IGF2 (insulin like growth factor 2)
- IL1B (interleukin 1 beta)
- IL6 (interleukin 6)
- JUN (Jun proto-oncogene, AP-1 transcription factor subunit)
- JUNB (JunB proto-oncogene, AP-1 transcription factor subunit)
- LIF (LIF interleukin 6 family cytokine)
- MYC (MYC proto-oncogene, bHLH transcription factor)
- NOS1 (nitric oxide synthase 1)
- NOS3 (nitric oxide synthase 3)
- RASSF3 (Ras association domain family member 3)
- S100B (S100 calcium binding protein B)
- SHC1 (SHC adaptor protein 1)
- SHH (sonic hedgehog signaling molecule)
- TGFA (transforming growth factor alpha)
- TNF (tumor necrosis factor)

Signature: Brain_Levy04_32genes
Table 2 List of the significantly altered expressed genes in the plexiform neurofibromas relative to the dermal neurofibromas *Kruskal-Wallis test. **ROC  receiver operating characteristics; AUC  area under curve; NS  not significant. ***Median (range) of gene mRNA levels.
